# medulloblastoma non-WNT/non-SHH

Organism: Homo sapiens
Source: Rat Genome Database disease ontology annotations
Evidence codes: IAGP association of genotype and phenotype

A medulloblastoma that is characterized as a molecular subtype that is not associated with activation of the WNT pathway or sonic hedgehog (SHH) pathway and TP53 mutations are absent.

Genes annotated directly (8):
- CREBBP (CREB binding lysine acetyltransferase): IAGP from ClinVar PMID:22722829
- CTDNEP1 (CTD nuclear envelope phosphatase 1): IAGP from ClinVar PMID:22832583
- FBXW7 (F-box and WD repeat domain containing 7): IAGP from ClinVar PMID:17575125
- GPS2 (G protein pathway suppressor 2): IAGP from ClinVar PMID:27993330
- KBTBD4 (kelch repeat and BTB domain containing 4): IAGP from ClinVar PMID:27993330
- KDM3B (lysine demethylase 3B): IAGP from ClinVar PMID:24651015
- MYC (MYC proto-oncogene, bHLH transcription factor): IAGP from ClinVar PMID:22722829
- SMARCA4 (SWI/SNF related BAF chromatin remodeling complex subunit ATPase 4): IAGP from ClinVar PMID:21163964

Further genes annotated to more specific terms (11):
DDX3X, DNMT3A, SMARCE1, PTEN, KDM6A, KMT2C, KMT2D, TBR1, NRAS, ZIC1, ARID1A

Identifier: DOID:0080706
Parent terms: is a medulloblastoma
Child terms with annotated genes: medulloblastoma non-WNT/non-SHH group 3 (13); medulloblastoma non-WNT/non-SHH group 4 (9)
